PMC4322992-oncotarget-05-12111-s002.xlsx-B TNF UP-TNF
Homo sapiens, Enrichr library Rummagene signatures

Study: PMC4322992
Set type: gene sets mined from supplementary tables of open-access papers
Resource: https://rummagene.com/

Labelled up (138):
- SDCBP (syndecan binding protein)
- LAMB3 (laminin subunit beta 3)
- GBP3 (guanylate binding protein 3)
- OPTN (optineurin)
- RELB (RELB proto-oncogene, NF-kB subunit)
- NUAK2 (NUAK family kinase 2)
- TNF (tumor necrosis factor)
- IL15 (interleukin 15)
- MBNL2 (muscleblind like splicing regulator 2)
- GJB2 (gap junction protein beta 2)
- S100A9 (S100 calcium binding protein A9)
- PHLDB2 (pleckstrin homology like domain family B member 2)
- PTGES (prostaglandin E synthase)
- IGFALS (insulin like growth factor binding protein acid labile subunit)
- TFPI2 (tissue factor pathway inhibitor 2)
- GFPT2 (glutamine--fructose-6-phosphate transaminase 2)
- LOXL2 (lysyl oxidase like 2)
- ENOX1 (ecto-NOX disulfide-thiol exchanger 1)
- IL27RA (interleukin 27 receptor subunit alpha)
- PTPRE (protein tyrosine phosphatase receptor type E)
- ASPNAT (aspartate N-acetyltransferase)
- IKBKE (inhibitor of nuclear factor kappa B kinase subunit epsilon)
- PGLYRP2 (peptidoglycan recognition protein 2)
- CLDN1 (claudin 1)
- AREG (amphiregulin)
- TGFBI (transforming growth factor beta induced)
- SRCAP (Snf2 related CREBBP activator protein)
- BIRC3 (baculoviral IAP repeat containing 3)
- NTN4 (netrin 4)
- SLC2A6 (solute carrier family 2 member 6)
- C3 (complement C3)
- ZC3H12C (zinc finger CCCH-type containing 12C)
- PLA2G4C (phospholipase A2 group IVC)
- PSMB9 (proteasome 20S subunit beta 9)
- ELOVL2 (ELOVL fatty acid elongase 2)
- TNFRSF21 (TNF receptor superfamily member 21)
- EXOC3L4 (exocyst complex component 3 like 4)
- SERPINE2 (serpin family E member 2)
- ITGB8 (integrin subunit beta 8)
- CYP4B1 (cytochrome P450 family 4 subfamily B member 1)
- RHCG (Rh family C glycoprotein)
- SLC51A (solute carrier family 51 member A)
- SOD2 (superoxide dismutase 2)
- NEURL3 (neuralized E3 ubiquitin protein ligase 3)
- GPRC5B (G protein-coupled receptor class C group 5 member B)
- LAMP3 (lysosome associated membrane protein 3)
- PCOLCE2 (procollagen C-endopeptidase enhancer 2)
- GLIPR2 (GLI pathogenesis related 2)
- RASD1 (ras related dexamethasone induced 1)
- THBS4 (thrombospondin 4)
- WNT10B (Wnt family member 10B)
- SOX9 (SRY-box transcription factor 9)
- ASS1 (argininosuccinate synthase 1)
- DAPK2 (death associated protein kinase 2)
- FGF18 (fibroblast growth factor 18)
- FLT3 (fms related receptor tyrosine kinase 3)
- VXN (vexin)
- TNFAIP2 (TNF alpha induced protein 2)
- DIO3 (iodothyronine deiodinase 3)
- EFNB1 (ephrin B1)
- C1S (complement C1s)
- KCNE2 (potassium voltage-gated channel subfamily E regulatory subunit 2)
- WNT4 (Wnt family member 4)
- TCIM (transcriptional and immune response regulator)
- RASGRP1 (RAS guanyl releasing protein 1)
- GADD45A (growth arrest and DNA damage inducible alpha)
- ATP6V1C2 (ATPase H+ transporting V1 subunit C2)
- RBPMS2 (RNA binding protein, mRNA processing factor 2)
- SMOX (spermine oxidase)
- STX11 (syntaxin 11)
- SERPINA5 (serpin family A member 5)
- ADORA2A (adenosine A2a receptor)
- TAP1 (transporter 1, ATP binding cassette subfamily B member)
- PGLYRP4 (peptidoglycan recognition protein 4)
- NFKBIE (NFKB inhibitor epsilon)
- S100A8 (S100 calcium binding protein A8)
- GBP2 (guanylate binding protein 2)
- COL16A1 (collagen type XVI alpha 1 chain)
- ISG20 (interferon stimulated exonuclease gene 20)
- PRKAR2B (protein kinase cAMP-dependent type II regulatory subunit beta)
- SACK1A (scaffolding CK1 anchoring protein A)
- UBD (ubiquitin like modifier D)
- ADGRE1 (adhesion G protein-coupled receptor E1)
- TNFAIP3 (TNF alpha induced protein 3)
- CNKSR3 (CNKSR family member 3)
- HS6ST2 (heparan sulfate 6-O-sulfotransferase 2)
- PTAFR (platelet activating factor receptor)
- KIF12 (kinesin family member 12)
- MIA (MIA SH3 domain containing)
- RUNX2 (RUNX family transcription factor 2)
- RAPGEFL1 (Rap guanine nucleotide exchange factor like 1)
- EBI3 (Epstein-Barr virus induced 3)
- ANXA8L1 (annexin A8 like 1)
- IL6 (interleukin 6)
- MAFF (MAF bZIP transcription factor F)
- NKX3-1 (NK3 homeobox 1)
- GDF15 (growth differentiation factor 15)
- FGD6 (FYVE, RhoGEF and PH domain containing 6)
- CTSS (cathepsin S)
- NFKB2 (nuclear factor kappa B subunit 2)
- NEDD9 (neural precursor cell expressed, developmentally down-regulated 9)
- IRF1 (interferon regulatory factor 1)
- BMP6 (bone morphogenetic protein 6)
- SLC5A5 (solute carrier family 5 member 5)
- SERPINA3 (serpin family A member 3)
- TGFA (transforming growth factor alpha)
- LAMC2 (laminin subunit gamma 2)
- ITGAM (integrin subunit alpha M)
- PHLDA1 (pleckstrin homology like domain family A member 1)
- ICAM1 (intercellular adhesion molecule 1)
- CFB (complement factor B)
- PMAIP1 (phorbol-12-myristate-13-acetate-induced protein 1)
- STAT5A (signal transducer and activator of transcription 5A)
- ADAD2 (adenosine deaminase domain containing 2)
- DNAH5 (dynein axonemal heavy chain 5)
- AOX1 (aldehyde oxidase 1)
- TLR2 (toll like receptor 2)
- HEG1 (heart development protein with EGF like domains 1)
- LIF (LIF interleukin 6 family cytokine)
- LTB (lymphotoxin beta)
- ADCY5 (adenylate cyclase 5)
- NFKBIA (NFKB inhibitor alpha)
- GLDC (glycine decarboxylase)
- DEPP1 (DEPP autophagy regulator 1)
- TRAF3 (TNF receptor associated factor 3)
- VWF (von Willebrand factor)
- KBTBD8 (kelch repeat and BTB domain containing 8)
- ONECUT2 (one cut homeobox 2)
- CCL5 (C-C motif chemokine ligand 5)
- KLHL5 (kelch like family member 5)
- NFE2L3 (NFE2 like bZIP transcription factor 3)
- CCL2 (C-C motif chemokine ligand 2)
- ANXA8 (annexin A8)
- PSTPIP2 (proline-serine-threonine phosphatase interacting protein 2)
- SAT1 (spermidine/spermine N1-acetyltransferase 1)
- ALDH1A3 (aldehyde dehydrogenase 1 family member A3)
- KLHDC7B (kelch domain containing 7B)
- GBP1 (guanylate binding protein 1)
